# Desmopressin acetate

Organism: Homo sapiens
Source: DSigDB
Evidence: approved drug, PubChem bioassay activity

Targets (3):
- AVPR1A (arginine vasopressin receptor 1A)
- AVPR1B (arginine vasopressin receptor 1B)
- AVPR2 (arginine vasopressin receptor 2)
